Transcription factor: ZNF571 (zinc finger protein 571)
Species: Homo sapiens
Database: ChEA3, ARCHS4 co-expression library
Content: the 300 genes whose expression follows the factor's most closely across public RNA-seq samples

Co-expressed genes (300):
SEMA3E, FZD5, ERBB4, CCKBR, LEFTY2, SLC2A3, SHISA2, GRPR, NODAL, CER1, NMNAT1P3, MAGEB17, BNIP3P17, CECR7, RHOBTB3, CTSV, PLSCR2, SERINC5, CCDC81, FAM184A, OTX2, LAPTM4B, TMEM14B, PDHA1, LEFTY1,
WDR72, PTGR1, IDH1, OCLN, GSC, EIF2S3, LRIG3, CXADRP3, NUDT4, CALM2, CRIPTO, SALL4, MRPL22, ACOX3, MCC, TRMT44, FBXO15, STC1, TBL1XR1, ENPP7P8, CYP26A1, OR7E87P, B4GALT4, CCDC169, TIGD1,
CCDC141, SNRPCP9, CCDC127, AKR1B15, ZNF90, CCNYL1, EIF4E, CCDC90B, INTU, CFAP69, RPS3AP34, OVCH2, ST8SIA4, TPH2, ZNF826P, CYP46A1, NXNL2, GCNT1, MCF2L2, FGF13, BAG4, ZNF471, DSCAM, SNHG33, MGST2,
CA5B, MTCO2P24, PNPLA4, UNC93A, SPTLC3, DAAM1, U2AF2, ZNF480, SDF4, SKA1, CEP70, FRK, APOBEC3AP1, CCNG1, ZNF208, KLF8, CCDC122, WNK3, CDK7, ADAM32, TPRXL, RBBP4, IGFL4, OLA1P3, ACSM4,
GADL1, CFAP92, SPATA6L, FAM228B, MTA2, ARHGAP42, EFCAB6, KCNV1, FGF17, SZRD1, DENND2C, RAB35, C13orf42, UPF1, HTN1, PHACTR2, APH1A, SLC35A3, ROR2, PRKCSH, RPAP2, AGL, HACD3, NPAP1, DCPH1,
ZNF486, GATA4, CCDC125, POTEC, MOGS, ZNF670-ZNF695, CAMK2D, GANAB, ENPP7P1, SERHL2, ATXN7L3, CENPB, TMC2, TEX9, HNRNPL, ZNF124, ATXN3, ZNF814, NUCB1, ARHGAP28, NFE2L1, TBL1Y, LCLAT1, EPPIN, PUS7L,
PRPF19, GNB2, DNAJC5, OSTC, N4BP2, CHMP4B, ASB3, EFCAB3, TUT4, NELFB, BAG6, WTIP, NR6A1, DYNAP, TRAF7, HDGF, ABHD12B, NOP9, MORF4L1, CCDC144A, SERPINB9, PDHB, TRAPPC3L, DELEC1, SLC5A9,
ZSCAN30, LAMP1, ABCA1, GNB1, TAOK2, ZNF813, RGPD5, RAB5C, PPP1R9B, GALR1, SRP9, ZNF626, ISY1-RAB43, ZIC2, INPPL1, ACOT11, YKT6, LHFPL5, PGM3, CCDC148, SH3BP5L, SLC22A25, MIPOL1, LRRC59, PSMA3,
RNF152, MGAT4B, P3H2, TMEM212, AKT1, SPAG16, PATE4, CLDN19, NACC1, ZNF737, ARL6IP1, CALCR, INO80C, RGS9, AMHR2, ARL4D, TMEM259, MIXL1, ZNF93, PTPA, STK33, IQCF3, LASP1, OR5E1P, RPS6KA4,
SHC4, BLTP2, ARHGDIA, MINK1, HTRA4, ANAPC2, TEX35, PCDHA4, UBTF, ZNHIT3, RAB1B, HNRNPUL2, KIAA1328, MYH9, KIR3DX1, CLUH, SEPTIN9, MMS22L, RAD23B, PPP6R1, DVL1, KCNB1, CAPNS1, TLE5, TPK1,
FMO5, CLN5, EEF2, CHPF2, USP5, SBF1, SEC61A1, TTC34, HNRNPUL1, CAPS2, ZNF37A, TMEM41B, ZDHHC15, ZNF761, RANBP17, SART1, MYCT1, KCNK12, SBNO1, SHISA9, CCDC30, POU5F2, GATA6, SKP1, ANKRD20A19P,
ZNF43, ZC3H7B, MANEA, CIC, RDH16, MYORG, ZNF850, ITPRID1, SACK1F, BET1, TBC1D32, SAR1A, ZNG1A, ZNF675, FSIP2, ARSL, SMG5, GLIPR1L2, GRINA, NIBAN2, ERF, PRKACA, MAP7D1, ALG11, TCAF2
